# Sudanophilic leukodystrophy

Organism: Homo sapiens
Source: Human Phenotype Ontology gene annotations

Genes with this phenotype in their diseases (3):
- AIMP1 (aminoacyl tRNA synthetase complex interacting multifunctional protein 1): leukodystrophy, hypomyelinating, 3 (OMIM:260600)
- PLP1 (proteolipid protein 1): Pelizaeus-Merzbacher spectrum disorder (OMIM:312080, frequent)
- POLR3A (RNA polymerase III subunit A): Wiedemann-Rautenstrauch syndrome (OMIM:264090)

Identifier: HP:0003269
Parent terms: is a Leukodystrophy
